microRNA set: WP1245 Keap1 Nrf2
Species: Mus musculus
Database: miEAA, miRWalk Pathways mature

microRNAs (6):
mmu-miR-17-5p, mmu-miR-155-5p, mmu-miR-324-3p, mmu-miR-24-3p, mmu-miR-362-5p, mmu-miR-26a-5p
